Juxtaglomerular cell, Kidney
Homo sapiens, CellMarker 2.0

Papers: How Many Cell Types Are in the Kidney and What Do They Do. Annual review of physiology 2021 (PMID 34843404)
Tissue: Kidney
Condition: normal

Marker genes (3):
- RGS5 (regulator of G protein signaling 5): review (PMID 34843404)
- Akr1b7: review (PMID 34843404)
- Ren1: review (PMID 34843404)
